Organism: Homo sapiens
Source: miEAA, miRTarBase mature

microRNAs (83):
- hsa-miR-5088-3p
- hsa-miR-199a-3p
- hsa-miR-93-5p
- hsa-miR-6749-3p
- hsa-miR-597-3p
- hsa-miR-222-5p
- hsa-miR-4796-3p
- hsa-miR-203a-3p
- hsa-miR-218-2-3p
- hsa-miR-4264
- hsa-miR-3184-3p
- hsa-miR-519d-3p
- hsa-miR-6865-3p
- hsa-miR-372-3p
- hsa-miR-122-5p
- hsa-miR-4771
- hsa-miR-1248
- hsa-miR-6735-3p
- hsa-miR-302e
- hsa-miR-4694-3p
- hsa-miR-4685-3p
- hsa-miR-5092
- hsa-miR-302b-3p
- hsa-miR-520e-3p
- hsa-miR-3129-5p
- hsa-miR-365a-3p
- hsa-miR-526b-3p
- hsa-miR-4797-3p
- hsa-miR-4743-3p
- hsa-miR-1273h-3p
- hsa-miR-504-3p
- hsa-miR-548ao-5p
- hsa-miR-3166
- hsa-miR-3686
- hsa-miR-7-5p
- hsa-miR-302a-3p
- hsa-miR-3609
- hsa-miR-302d-3p
- hsa-miR-2861
- hsa-miR-3667-5p
- hsa-miR-520f-3p
- hsa-miR-425-5p
- hsa-miR-4790-3p
- hsa-miR-18a-3p
- hsa-miR-5681a
- hsa-miR-5193
- hsa-miR-106b-5p
- hsa-miR-636
- hsa-miR-522-3p
- hsa-miR-182-3p
- hsa-miR-520c-3p
- hsa-miR-3646
- hsa-miR-20a-5p
- hsa-miR-6512-5p
- hsa-miR-17-5p
- hsa-miR-520a-3p
- hsa-miR-199b-3p
- hsa-miR-365b-3p
- hsa-miR-106a-5p
- hsa-miR-183-5p
- hsa-miR-4512
- hsa-miR-769-5p
- hsa-miR-548ax
- hsa-miR-5585-5p
- hsa-miR-4287
- hsa-miR-4765
- hsa-miR-548ah-5p
- hsa-miR-6811-3p
- hsa-miR-936
- hsa-miR-3613-3p
- hsa-miR-4667-3p
- hsa-miR-20b-5p
- hsa-miR-302c-3p
- hsa-miR-5680
- hsa-miR-6079
- hsa-miR-6077
- hsa-miR-373-3p
- hsa-miR-6888-3p
- hsa-miR-6514-5p
- hsa-miR-152-5p
- hsa-miR-520b-3p
- hsa-miR-520d-3p
- hsa-miR-224-3p

microRNA set: FOXK2
